# PKNOX2 (PBX/knotted 1 homeobox 2)

Organism: Homo sapiens
Source: ChEA3 tissue library, lung
Content: genes co-expressed with the factor in samples of this tissue

Co-expressed genes (300):
ANKRD30BL AC023283.1 TRPS1 EPHA3 ANKRD30A RP11-715I4.1 MEIS2 RPL31P59 RPS24P1 DNM1P47 ELOVL2 FOXO1B SGK2 CTC-479C5.11 ZC3H4 H3C13 H2AC21 RP11-356M20.1 GLRX5 TMEM72 H3C15 H3C14 H2AC4 RREB1 RP11-365D23.2
HMGB3P8 RP11-776K3.1 C10orf90 AC012066.1 CEP295NL H2BC14 SGCZ HNRNPCL2 AMTN H3C2 RIMBP3 RP11-8L18.3 FRMD4A H3C12 AC012512.1 ALDH1L2 H2BC3 GOLGA2P9 H4C2 H2BC17 A1CF PTPRS DKK1 RPS17P1 PPEF2
RSPO3 H4C1 NFIC H3C11 ALX1 ZNF415P1 LIN7A RP1-85D24.1 H2AC12 AC000041.8 YEATS2 DACT3 H4C4 GABRG2 YES1P1 ASB4 GSR HSPA4 EEA1 H4C11 ZNF638 RP11-731D1.3 PDZD8 H4C13 H2AC13
NUGGC RP11-315D13.1 ST8SIA1 H1-2 SLC16A4 SATB2 AP1G1 BAG4 ATP8A2P1 RP11-1072C15.1 CSN1S1 HNRNPA1P47 TNRC6A TBC1D12 NHLRC2 HAUS6 AR H2BC5 H2BC10 CBX5 MRPL42 NRSN1 OSBPL10 PDS5B KRT33B
RP11-810K23.7 GABRG1 CTD-2349P21.1 RDX RP11-291H24.1 ZFR2 LRRC4B CCDC88A RPL39P6 BCHE WNT2B RP11-429A20.2 RPL31P40 NBPF14 AC006042.8 PLCE1 CRB2 KRT18P53 ZNF354B H3C3 SMARCC2 MED13L RP1-62D2.4 RP11-497H16.5 EPRS1
PPEF1 NDUFB1 GTF2A1 NPPB POLR3A H2AC18 GTF2IRD2 CTC1 AEBP2 TSPAN10 RP11-647P12.2 FKRP MFRP DDX19A ANXA10 GNPTAB CDC5L ELK4 KIF13A TULP4 H1-3 RP11-62G11.1 VGLL3 H4C14 FOXK1
SIAE SHF RP11-476J6.1 HOOK3 PLLP HNRNPA1P1 CHMP4BP1 S1PR3 TTI2 VPS50 PTCH2 IREB2 H1-4 USP7 HLA-V MTCL2 TCF7L1 LLNLF-173C4.1 PHLDB1 ARGFXP1 OBSCN ERC1 KIN H2AC20 RPS27P16
STARD9 RIMBP3B AC079781.5 RAX WDR31 PRR14L DDHD2 RBM20 PGPEP1 RPL7P14 HNRNPA1P2 DPP9 ASIC2 CSNK2A2 ATP5PD PLCG2 CEACAMP6 DOCK6 BLTP3A RPL13AP GPR15LG ZNF781 H3C1 CDR1 RP11-1017G21.3
ATXN2 DDX25 RTTN PHRF1 SUPT4H1P1 RP11-359B20.1 NBPF19 H2AC7 LARP1 CACNA1C SF3B3 DBP CEACAMP8 TAOK1 ALDH8A1 TMEM120B HES7 WDFY3 RTCA SMG1P1 E2F3P2 ZZEF1 EHMT1 CH17-472G23.4 BMP5
C5orf63 MARCKSL1P2 ZNF397 H2BC11 ARHGEF10 RP11-366M4.2 AMT CCNYL1 LIN7C MAPK9 EVC TBC1D3E MTRNR2L11 CDK18 SACK1A ZNF3 CCL16 HOXC8 RP1-134O19.3 ICA1L KMT2D H4C9 AHCTF1 ANKRD30B DENND2A
CEP112 NOL9 SMARCA1 RP11-274B21.1 KRT18P22 MIGA1 RP11-629P16.1 KCTD8 ACOXL MIDEAS VPS13D ADGRD2 PHLPP2 ARIH1 STXBP4 PRR12 ARGFX PCDHGB8P GON4L OR52B5P KCTD3 DDX6 OR52D1 GOLGA4 SLIT3
BAZ2B TTC28 TNRC6B XYLT2 RP11-631M6.2 KIAA0586 DOCK4 SKP2 ARID1B TAF1D UPK1B GPR137C SAPCD2P2 SCAF8 KIF1B ZNF623 ASAH2B CEACAMP7 HNRNPU CTD-2369P2.10 SNX18P9 EP300 MAPKBP1 H2AC15 CSKMT
